Organism: Mus musculus
Source: Gene Ontology annotations
Aspect: biological process
Evidence codes: IEA electronic annotation; ISO sequence orthology; ISS sequence or structural similarity

Genes annotated directly (1):
- Bend3 (BEN domain containing 3): involved in, ISS; IEA; ISO

Further genes annotated to more specific terms (45):
- Adcy10 (adenylate cyclase 10)
- App (amyloid beta precursor protein)
- Arnt (aryl hydrocarbon receptor nuclear translocator)
- Bcl2l1 (BCL2-like 1)
- Eno1 (enolase 1, alpha non-neuron)
- Esrrb (estrogen related receptor, beta)
- Gapdhs (glyceraldehyde-3-phosphate dehydrogenase, spermatogenic)
- Gck (glucokinase)
- Gpd1 (glycerol-3-phosphate dehydrogenase 1 (soluble))
- Hif1a (hypoxia inducible factor 1, alpha subunit)
- Hnf1a (HNF1 homeobox A)
- Htr2a (5-hydroxytryptamine (serotonin) receptor 2A)
- Ifng (interferon gamma)
- Igf1 (insulin-like growth factor 1)
- Il4 (interleukin 4)
- Ins1 (insulin I)
- Ins2 (insulin II)
- Insr (insulin receptor)
- Map2k1 (mitogen-activated protein kinase kinase 1)
- Mlst8 (MTOR associated protein, LST8 homolog (S. cerevisiae))
- Mlxipl (MLX interacting protein-like)
- Mtor (mechanistic target of rapamycin kinase)
- Myc (Myc proto-oncogene, bHLH transcription factor)
- Ndufc2 (NADH:ubiquinone oxidoreductase subunit C2)
- P2rx7 (purinergic receptor P2X, ligand-gated ion channel, 7)
- Pfkfb1 (6-phosphofructo-2-kinase/fructose-2,6-biphosphatase 1)
- Pid1 (phosphotyrosine interaction domain containing 1)
- Ppara (peroxisome proliferator activated receptor alpha)
- Ppp2ca (protein phosphatase 2 (formerly 2A), catalytic subunit, alpha isoform)
- Prkaa1 (protein kinase, AMP-activated, alpha 1 catalytic subunit)
- Prkaa2 (protein kinase, AMP-activated, alpha 2 catalytic subunit)
- Prkn (parkin RBR E3 ubiquitin protein ligase)
- Prxl2c (peroxiredoxin like 2C)
- Psen1 (presenilin 1)
- Rptor (regulatory associated protein of MTOR, complex 1)
- Slc25a12 (solute carrier family 25 (mitochondrial carrier, Aralar), member 12)
- Slc4a4 (solute carrier family 4 (anion exchanger), member 4)
- Src (src proto-oncogene, non-receptor tyrosine kinase)
- Stat3 (signal transducer and activator of transcription 3)
- Tafazzin (tafazzin, phospholipid-lysophospholipid transacylase)
- Tmsb4x (thymosin, beta 4, X chromosome)
- Trem2 (triggering receptor expressed on myeloid cells 2)
- Uchl1 (ubiquitin carboxy-terminal hydrolase L1)
- Vcp (valosin containing protein)
- Zbtb20 (zinc finger and BTB domain containing 20)

GO term: positive regulation of ATP metabolic process
Any process that activates or increases the frequency, rate or extent of ATP metabolic process.
Identifier: GO:1903580
Synonyms: positive regulation of ATP metabolism; up regulation of ATP metabolic process; up regulation of ATP metabolism; up-regulation of ATP metabolic process; up-regulation of ATP metabolism; upregulation of ATP metabolic process
Parent terms: is a positive regulation of purine nucleotide metabolic process; is a regulation of ATP metabolic process
Regulates: positively regulates ATP metabolic process
Child terms with annotated genes: positive regulation of glycolytic process (29); positive regulation of ATP biosynthetic process (17)
